Relations of Homo sapiens BCO2 in curated interaction databases, through Pathway Commons

BCO2 interacts with HNF4A (BIND) [PMID 14988562].